regulation of cytokinesis
Canis lupus familiaris, Gene Ontology annotations

Any process that modulates the frequency, rate or extent of the division of the cytoplasm of a cell and its separation into two daughter cells.

Identifier: GO:0032465
Synonyms: regulation of cell cycle cytokinesis
Parent terms: is a regulation of cell cycle process; is a regulation of cell division
Regulates: regulates cytokinesis
Child terms with annotated genes: negative regulation of cytokinesis (4); positive regulation of cytokinesis (25); regulation of mitotic cytokinesis (10)
Aspect: biological process
Evidence codes: IBA biological aspect of ancestor; IEA electronic annotation; ISS sequence or structural similarity

Genes annotated directly (4):
- CCDC66 (coiled-coil domain containing 66): involved in, IEA; ISS
- RAB11FIP3 (RAB11 family interacting protein 3): involved in, IBA; IEA
- RAB11FIP4 (RAB11 family interacting protein 4): involved in, IBA; IEA
- ZFYVE26 (zinc finger FYVE-type containing 26): involved in, IBA; IEA

Genes annotated directly: involved in, IEA (17):
- CCP110 (centriolar coiled-coil protein 110)
- PIK3R4 (phosphoinositide-3-kinase regulatory subunit 4)
- UVRAG (UV radiation resistance associated)
- KIF20A (kinesin family member 20A)
- ATXN10 (ataxin 10)
- PIN1 (peptidylprolyl cis/trans isomerase, NIMA-interacting 1)
- SETD2 (SET domain containing 2, histone lysine methyltransferase)
- FSD1 (fibronectin type III and SPRY domain containing 1)
- PLK1 (polo like kinase 1)
- PDXP (pyridoxal phosphatase)
- PRC1 (protein regulator of cytokinesis 1)
- ENTR1 (endosome associated trafficking regulator 1)
- RAB11A (RAB11A, member RAS oncogene family)
- KLHL13 (kelch like family member 13)
- KLHL21 (kelch like family member 21)
- PLK3 (polo like kinase 3)
- GIT1 (GIT ArfGAP 1)

Genes annotated directly: involved in, IBA (5):
LOC100684434 AURKB LOC119867156 AURKC AURKA

Further genes annotated to more specific terms (30):
- ANKRD53 (ankyrin repeat domain 53)
- CDC14A (cell division cycle 14A)
- CDC42 (cell division cycle 42)
- CENPV (centromere protein V)
- CHMP4C (charged multivesicular body protein 4C)
- CIT (citron rho-interacting serine/threonine kinase)
- CSPP1 (centrosome and spindle pole associated protein 1)
- CXCR5 (C-X-C motif chemokine receptor 5)
- DCDC1 (doublecortin domain containing 1)
- DRD2 (dopamine receptor D2)
- DRD3 (dopamine receptor D3)
- E2F7 (E2F transcription factor 7)
- E2F8 (E2F transcription factor 8)
- ECT2 (epithelial cell transforming 2)
- EXOC7 (exocyst complex component 7)
- KIF14 (kinesin family member 14)
- KIF20B (kinesin family member 20B)
- MAP10 (microtubule associated protein 10)
- MAP9 (microtubule associated protein 9)
- NUP62 (nucleoporin 62)
- PKP4 (plakophilin 4)
- PRKCE (protein kinase C epsilon)
- RACGAP1 (Rac GTPase activating protein 1)
- RHOA (ras homolog family member A)
- RXFP3 (relaxin family peptide receptor 3)
- SPAST (spastin)
- SSTR5 (somatostatin receptor 5)
- TAS1R2 (taste 1 receptor member 2)
- VPS4A (vacuolar protein sorting 4 homolog A)
- WNK1 (WNK lysine deficient protein kinase 1)
